# intrinsic component of membrane

Organism: Homo sapiens
Source: Harmonizome dataset COMPARTMENTS Curated Protein Localization Evidence Scores
Set type: cellular component
Association: protein-cellular component associations by integrating evidence from manual literature curation
Measurement: association by literature curation

The component of a membrane consisting of the gene products having some covalently attached portion, for example part of a peptide sequence or some other covalently attached group such as a GPI anchor, which spans or is embedded in one or both leaflets of the membrane. (Gene Ontology, GO_0031224)

Genes (1629):
SPPL3, ITGA8, ITGA1, ITGA2, ITGA3, ITGA4, CHST9, CHST8, CHST1, CHST2, CHST5, CHST4, CHST7, ITGAV, ITGAL, ITGAD, AAAS, MAGT1, B3GAT3, UPK1B, LRRC26, NPC1, DAG1, TAP1, TAP2,
SLC17A7, SLC17A3, SYP, ADAM10, PCSK7, ATP7B, GABBR1, NUP107, HLA-B, NAT8, ADGRL2, ADGRL3, RTN1, SLN, NOTCH4, NOTCH2, RAPGEF2, ADIPOR1, STOM, CALY, NUP62, OR7A5, GCGR, FLRT1, FLRT3,
FLRT2, CD28, CD27, OR8B8, BCL2L13, RYK, SLC38A1, CDIPT, NLGN4X, NCR1, OR4D1, ATP10A, ATP10D, TRABD2A, PEX11G, NRCAM, SYNGR2, B4GALNT2, NRP2, TAPT1, SLC23A2, FCRL2, HTR1D, CHST11, CHST13,
CHST12, CHST15, CHST14, SCNN1B, SCNN1A, GLRB, EPHA3, EPHA2, EPHA1, NECTIN1, SLC4A5, SLC4A7, SLC4A1, IGSF8, ITGB1, ITGB3, ITGB2, ITGB5, ITGB7, ITGB8, RAN, LY96, TAAR5, ABCB6, ABCB5,
ABCB9, ITGA10, ITGA11, CD58, STIM1, C8A, EPHA10, HLA-DQA1, HLA-DQA2, SAMD8, CHRNA4, CHRNA7, CHRNA2, CHRNA3, GDAP1, MDGA1, CXADR, PCM1, P2RX2, SCARF1, GRIN3A, CERK, MS4A2, KCNN2, NUP153,
CUZD1, MUC12, RASGRP3, P2RY14, P2RY12, XG, CRHR1, ST6GAL2, MIEN1, DRD5, ENTPD4, TMEFF2, SGPL1, PARD3, TNFRSF21, HM13, OXA1L, HTR1A, TREH, NPHS2, CD59, SLC11A1, AHCTF1, LARGE1, SLC52A1,
SLC52A3, SLC52A2, SLC6A15, CALHM1, HPN, ACVR1, IL21R, ITM2B, DNAJC19, NUP214, CDHR2, FIS1, RHOT1, RHOT2, NOX4, PKHD1L1, ESYT1, ESYT2, ESYT3, CXCR2, DLL1, DLL3, NAALADL1, AQP9, KCNS1,
OR2M4, CACNA2D1, BSCL2, ADGRA1, SYNE1, GPR18, KCNMA1, ZNRF3, ADCY7, PLA2R1, ATP2C1, OPRK1, SLC14A1, OXGR1, GRIN1, NUP98, NUP93, SMAD5, SMAD1, CKLF, CSF2RB, SEH1L, EREG, ANKLE2, PLSCR1,
NUP160, TMEM132D, OR51V1, HVCN1, LRRC4C, GAL3ST3, GAL3ST4, PRF1, NUP85, CCDC6, STAB1, STAB2, CAV2, CLEC7A, KIR3DL1, HS3ST5, TTYH1, GBA2, MET, LMTK2, MIA3, CHRFAM7A, CYBB, FRS2, B4GALT7,
CSPG5, PMEPA1, PDGFRB, PDGFRA, QSOX1, NDC1, ABHD1, FZD8, AMFR, NUP43, PTGDR, TBC1D20, FUNDC1, TYRO3, SLC27A5, SLC27A2, MME, ABCA12, RHBG, MAEA, AOC3, SCN3B, FADS1, JPH3, SLITRK6,
LST1, DCSTAMP, PEX11A, PEX11B, CHRM2, LDLRAD4, ATL3, ATL2, ATL1, KCNJ12, KCNJ16, MLC1, NUP88, UBIAD1, CD81, BNIP3L, CD8A, RTN4RL1, RTN4RL2, ABCD1, ABCD4, KCNH3, NUP133, VOPP1, IL10RB,
CELSR2, CELSR1, PTPN5, GPAT4, SLC34A1, SLC34A2, TMPRSS13, SDHC, SLC66A1, TGM1, OR5AC2, GRIK3, GLRA1, ADAM22, SLC19A2, SLC19A3, TRGC2, BCAP31, ERAP1, CLN5, CLN3, CLN8, OR51I1, OR51I2, GPR171,
FLNB, PGAP6, SGMS2, SGMS1, CREB3, POPDC2, POPDC3, GLE1, JAM2, PSEN1, CACNG8, CACNG3, CACNG6, CACNG7, RANBP17, SLC25A24, MICU1, NRG3, CORIN, XPO7, NPC1L1, RDH10, CD34, APCDD1, CD3E,
CD3G, FXYD5, GRM4, GRM6, GRM7, DHRS9, TPR, FLT1, COL25A1, SDC4, EMC9, EMC8, EMC3, EMC2, EMC1, EMC7, EMC6, EMC4, ANKH, EPHB3, EPHB1, EPHB4, SLC2A10, STEAP2, SLC22A6,
CLN6, ABCA2, NMUR2, NMUR1, DERL1, DERL2, DERL3, CHRNB1, CHRNB3, CHRNB2, CHRNB4, HBEGF, SCAP, SPPL2A, SPPL2C, SPPL2B, ATP2A1, ATP1A4, ATP1A3, KISS1R, NAALAD2, HLA-DPA1, CLCN3, CLCN6, RNF139,
MYO1C, GRIN2B, GRIN2A, SBF1, SLC37A4, B3GNT1, HLA-DRB3, GNAS, SLC43A1, TREML1, GPAA1, SLC44A1, SLC44A2, SMDT1, GNRHR, GDE1, LEMD3, LEMD2, COL15A1, LGR5, LGR4, TMEM123, SLC35B2, TUSC3, TFR2,
INSIG1, ATP8B1, MCOLN1, MX2, ACVRL1, PLP1, OR6A2, MCU, SYNGR3, CR2, CR1, CD63, G6PC1, SREBF2, KCNIP2, RGPD8, GLRA2, COX18, TMEM70, SLC3A2, ASPRV1, CACNB3, CACNB2, CACNB4, PLPP1,
PTGER4, PTGER3, B3GALT1, SENP2, NCKAP1L, TRPV5, TRPV4, TRPV6, TRPV1, FGFR4, FGFR2, FGFR3, FGFR1, AVPR2, SLC26A11, RET, COA1, COA3, SCN5A, OR5F1, PLEKHB1, SEC13, GPR20, KCNMB3, KCNMB2,
KCNMB4, PLXNB1, PGAP3, SNAP25, TNFSF11, ASPH, MAN1B1, LBR, ORAI1, GABRA2, SEC61B, OPRL1, SLC30A5, SCNN1G, EIF5A, SIGLEC9, SIGLEC1, FOLR2, HSD3B2, ADAM33, SLC16A1, SLC16A7, CACNA1A, CACNA1C, CACNA1D,
CACNA1F, SLC22A13, KCNJ2, PEX19, PEX10, PEX13, PEX16, RNF43, IL17RA, M1AP, MARCHF6, PTAFR, OPRD1, OR10A5, UMOD, NCF1C, TRPC3, TRPC4, TNFSF15, MFF, ERN1, EMC10, PKD1L1, HYAL2, NCF1,
NCF4, CNTNAP3, CNTNAP2, OR2B6, IFNAR2, IRAK1, ACVR1C, GABBR2, OR2S2, TM4SF1, RTN4, RTN2, BACE1, BACE2, LMAN2L, TMEM245, DCBLD2, SLC35G2, PCDHB3, PCDHB2, PCDHB6, PCDHB5, PCDHB4, PITPNM3, CD164,
CD40LG, CCRL2, POPDC1, CX3CL1, PTGES, CD1D, CD1E, CD1A, ERG28, OR52A5, ENPEP, MADD, SLC46A2, SEMA6A, SCN2B, A4GALT, ROBO3, ROBO4, SLC26A1, SLC26A6, LRRC8A, GPR55, EFNA5, COLEC12, BNIP3,
JAG1, SLC5A7, SARAF, MVP, ALK, KIRREL2, AGTR1, CD5, CD7, CD2, CD9, MAS1L, GOLGA5, FOLR1, ATP6V0E2, OR1Q1, GJA1, PLAUR, PIGB, PIGK, PIGS, PIGT, PIGU, PIGV, NTRK1,
NTRK2, NCSTN, SLC67A1, SLC22A16, SLC22A17, SLC22A14, SLC22A12, SLC22A11, ERBB2, SELENOS, PITPNM2, OR51J1, SLC4A10, GGTLC2, TOLLIP, PEX3, PCDHB14, GGT2P, GGT1, GGT6, GGT7, GGT5, PTPRU, PTPRT, PTPRO,
PTPRM, PTPRK, DMPK, GGTLC1, GGTLC3, TNFSF13B, PCDHB13, PCDHB11, PCDHB10, PCDHB16, SLC25A17, SLC25A13, SLC25A12, DDX19B, EDAR, TNFRSF19, OR6C3, OR6C2, LRP12, MAS1LP1, PRRG4, PRRG3, PEX12, CD44, IL31RA,
GAS1, FCGR2B, FCGR2C, CALCR, OR51B5, OR51B4, OR51B6, MMGT1, ICOSLG, OR52D1, DOLK, ULBP2, ULBP3, ULBP1, CXCL16, HCN1, HCN2, HCN4, CACNA1S, TMEM11, HLA-DRA, IFNLR1, CYB561, TEK, S1PR1,
RER1, MUL1, FLT3LG, PI4K2A, TLR4, NUP205, UBXN8, RANBP2, SLC9A7, SLC9A1, FAP, C1QTNF5, IFNL1, INSRR, SLC12A5, SLC12A6, GJD3, NUP42, DISP3, ST3GAL6, OPN4, OPN3, TEX2, OR2D2, MUC3A,
MFRP, ABCB10, KDR, SLC22A1, PILRB, KL, AMOT, INSIG2, PKHD1, CD72, OR8G1, OR8G2P, OR51M1, GPR37L1, MCUR1, CMKLR1, SCAMP5, SCAMP2, SCAMP1, OR1C1, GGTA1P, TAPBP, MCM3AP, TMPRSS3, TMPRSS4,
TMPRSS6, CSGALNACT2, CSGALNACT1, NUP35, NUP37, SLC1A4, MCUB, SLC2A9, SLC2A1, CEACAM1, PKD2L2, PKD2L1, ELOVL4, ELOVL1, TECR, RHCG, SEMA4D, SCN4B, KIR2DL3, KIR2DL2, KIR2DL1, SPCS1, ACER2, ACER3, TRPC5,
GPR35, APLP2, C1GALT1, MAN1C1, UNC93A, ETFDH, PTH1R, APH1B, LNPK, SLC8B1, SLC7A10, ITGA9, ITGA5, TRHR, ITGAX, ITGAM, ITGAE, IGF2R, ART1, ART3, UPK2, ITGA2B, B3GAT1, UPK1A, HLA-DQB1,
HLA-DQB3, HLA-DQB2, LPAR1, GCNT1, EBP, LNPEP, SEC61A1, FCER1A, TMEM163, EVI2B, SLC18A3, SLC18A2, SLC17A4, SLC17A5, SLC17A1, SLC17A2, ADRA2A, ADRA2B, ADRA2C, SYT6, MARCO, SMPD2, NPY2R, FKBP1B, CNR1,
CNR2, ADAM17, CASQ2, ADCY3, ADCY9, SLC22A2, PCDHAC2, OPN1MW, KCNA4, KCNA5, KCNA2, KCNA3, KCNA1, BCL2, HFE, GPR143, SLC7A6, HLA-A, HLA-G, HLA-F, SLC7A1, RASA3, SPTA1, ADGRL4, ADGRL1,
TSPAN12, TSPAN13, TSPAN16, NMBR, POMT1, GPC1, GPC3, GPC4, GPC5, GPC6, CALR, CLEC1A, CLEC1B, CSF1R, DCT, LYPD3, FAT1, CLEC4A, OCA2, NCR3, SCN1B, ADGRD2, ADGRD1, HSPD1, MTX1,
EMB, PDPN, GPR65, GPR68, PRPH2, RHBDD1, NLGN1, EPOR, HS6ST1, HTR1B, AGER, GRIA4, EPHA8, EPHA4, MC3R, SLC4A4, SLC4A3, IGSF6, ITGB4, ITGB6, EXT1, IL9R, RCE1, ABCB4, GOLGB1,
KCNV1, CCKBR, LRP3, LRP8, MSR1, CHRNA5, CHRNA6, FSHR, MUC4, PTH2R, RHBDL1, FDFT1, SLC75A1, NPY1R, EPGN, SLC31A1, SLC31A2, PCDHA10, PCDHA13, P2RX1, P2RX3, P2RX5, P2RX4, P2RX6, FZD10,
THBD, GRIN3B, PCDH12, PVR, COL17A1, IL15, MS4A1, RANGAP1, KCNN1, RRH, SHISA9, XK, CRHR2, OR1E2, TMBIM6, DRD4, DRD3, ENTPD1, TNFRSF10A, PROCR, TBXA2R, EMP2, EMP1, GABRR1, GABRR2,
IL36R, TNFRSF25, SLC29A2, SLC29A1, CLEC4M, SSR1, SSR2, SLC12A4, DPM3, HTR1E, HTR1F, CKAP4, OSM, NPHS1, HNRNPM, SLC6A12, CD52, CD55, TCIRG1, SERINC3, PINK1, NPFFR2, F2RL3, F2RL2, F2RL1,
CNTNAP1, SLC6A11, SLC6A14, ELAPOR1, ADAM2, ADAM8, SLC7A9, KLRG1, PRKD1, BPI, TPSG1, DCLK1, NOX1, CYSLTR1, PTGIR, ICAM3, CXCR3, CXCR6, CXCR5, PALM, VNN1, AQP6, AQP7, AQP5, AQP8,
ADORA1, ADORA3, SLCO2A1, IRAG2, ADGRA3, ADGRA2, SYNE4, TNF, GPR15, GPR12, GPR19, SIT1, TRAPPC10, TOMM40, TM7SF2, GP9, GP5, GP6, MAN1A2, CTLA4, LCT, RARG, NPY4R, GABRB1, GABRB3,
KCNA6, SLC14A2, SLC13A2, SLC13A4, BTN2A1, OR10J1, PSAP, LRPAP1, BFAR, CNPY2, SYPL1, APP, APLNR, CSF2RA, CALCRL, OLR1, IL4R, ABCG1, ABCG2, PKD2, PKD1, PRKACA, KCNK5, KCNK6, KCNK1,
KCNK3, LDLR, PODXL2, GAL3ST1, FLVCR1, INSR, GP1BA, GP1BB, HS3ST3A1, EDNRA, EDNRB, APOM, MBOAT4, PTPRZ1, STBD1, KEL, ECE1, AXL, LRRC32, KIR3DL2, IL13RA1, SIGMAR1, HS3ST2, HS3ST1, HTR2A,
HTR2C, NIPSNAP2, MPZL1, SLC40A1, GABRQ, GABRE, GABRD, TM9SF1, TM9SF2, KCNC1, KCNC3, NGFR, OR3A2, GRIA3, LY75, ACVR2A, ACVR2B, CYBA, ROR2, ROR1, KPNA5, KPNA4, KPNA3, KPNA1, B4GALT4,
GPR50, CSPG4, HCAR2, TSPAN31, SEC22C, MGST1, MCTP1, MCTP2, TRIM27, F2R, NTSR2, NTSR1, IL1RAP, CANX, FZD7, FZD9, PTPA, CSF3R, MMD, SLC24A1, MC5R, LPAR2, LPAR3, LPAR4, GPER1,
C5AR1, RGR, SLC7A8, HLA-C, SLC7A7, SLC7A4, SLC7A2, HLA-E, IPO7, IPO5, FADS2, ADGRF1, ADGRF2P, ADGRF3, ADGRF4, ADGRF5, ROM1, FITM2, FUT7, FUT1, GHR, PLXND1, CHRM5, CHRM4, CHRM3,
CHRM1, MGAT1, MGAT3, SLC5A3, SLC5A5, HS3ST3B1, KCNJ11, KCNJ10, KCNJ15, KCNJ14, TNFRSF10C, TNFRSF10B, CLCA2, CLCA1, CLCA4, AQP1, RHAG, ATP6V0B, ATP6V0C, LAMP1, TRPM5, TRPM1, TRPM2, CD80, CD83,
CD82, CD84, CD86, SLC8A1, CD8B, CACNA2D4, SLC51A, SLC51B, NCAM1, NCAM2, KIR2DS4, DGAT2, KCNH4, KCNH1, KCNH2, SLC28A1, CELSR3, MFN2, CLCNKA, CLCNKB, FCAR, GPNMB, HTR4, ADRA1A, ADRA1B,
ADRA1D, GABRG2, GLMP, GRIK1, GRIK2, GRIK4, XCR1, XPR1, CASR, ADAM23, ADAM29, M6PR, MST1R, SLC19A1, TAS2R42, TAS2R41, NTNG1, NTNG2, THY1, OPN1SW, MMP14, MMP15, MMP16, MMP17, GPRC5A,
GPRC5C, GPR17, OPN1LW, ADGRV1, GPR176, RARRES1, LANCL1, SCTR, ANPEP, LTB4R, GALNT2, GALNT3, PSEN2, CD101, VIPR2, VIPR1, ICAM5, ICAM4, ICAM2, ICAM1, MICU2, NUMB, SPINT2, SSPN, CD226,
CLEC2B, CLEC2D, MRGPRX2, CD33, CD36, FXYD2, FXYD3, FXYD1, CCR10, OR52A1, GRM5, GRM1, MICA, TPO, FLT4, TSHR, ST8SIA1, IL23R, TOMM22, SDC1, SGCE, SGCB, CNTN2, FLOT1, FOLH1,
RAMP1, RAMP3, RAMP2, ABCC1, PHB1, EPHB2, TIE1, RYR2, SLC10A2, GPA33, MC2R, SPAG9, TENM1, STEAP1, DSCAM, OSMR, SLC22A4, SLC22A7, SLC22A3, ABCA7, ABCA3, ABCA1, SCN8A, EFNB2, NCR2,
TNFSF4, MAS1, MPP3, MPP2, MPP1, SPTB, PLXNA2, GRPR, SPN, GOLIM4, ATP2A2, ATP1A2, ATP1A1, NRXN3, NRXN1, ASGR1, SYNDIG1, CLCN1, CLCN5, GALR3, GALR2, GALR1, MRC1, SLC39A13, SLC39A14,
MPL, MPZ, CORO7, GRIN2C, IL6ST, TAS2R19, TAS2R16, IL2RB, IL2RG, MMP24, B3GNT3, HLA-DRB1, HLA-DRB4, HLA-DRB5, RHO, RHD, IL6R, PTK7, AGFG1, LGR6, PHEX, OR1D4, OR1D2, STX8, TFRC,
MLNR, CX3CR1, CHL1, CLEC5A, TRDN, CD69, CD68, KCNE2, KCNE1, KCNE5, SLC28A2, ACKR5, GPR183, SLCO1B1, CA14, CA12, RAB26, CD74, TGFBR2, YKT6, SLC3A1, MGARP, MBTPS2, CD151, CACNB1,
ADRM1, CACNG1, PCDH8, PCDH1, PCDH7, PTGER1, PTGER2, NKG7, TNFRSF9, TNFRSF4, GUCY2D, GUCY2F, SAMM50, BSG, OXTR, HAS1, HAS2, HAS3, CA9, CA4, TRPV2, PTGFR, CRIM1, TRAT1, SDCBP,
NXT1, BRS3, SLC39A1, SLC39A2, SLC39A6, CEPT1, HCRTR2, TRAM1, VAMP1, VAMP3, VAMP2, SLC23A1, GPR22, GPR21, GPR25, PLXNB2, SLC20A2, SLC20A1, PSENEN, PGAP2, GYPA, GYPC, GYPE, TNFSF12, TNFSF10,
SSTR3, SSTR2, SSTR5, SSTR4, ATP1B4, ATP1B2, ATP1B3, ATP1B1, GABRA5, GABRA4, GABRA6, GABRA3, GRIA2, GRIA1, NPY5R, NEU3, MUSK, SLC30A3, HLA-DPB1, EFNA4, EFNA3, EFNA1, NFAM1, SIGLEC8, SIGLEC6,
SIGLEC7, CLPTM1, CD300C, OPN1MW2, KTN1, NINJ2, SLC16A8, SLC16A3, SLC16A2, SLC16A4, SLC16A6, LYVE1, CACNA1H, CACNA1B, CACNA1E, SLC15A2, SLC15A1, DDR2, DDR1, KCNJ3, KCNJ1, KCNJ6, KCNJ5, KCNJ4, KCNJ8,
PEX14, CACNG5, GPR137B, EDEM1, QRFPR, GPIHBP1, CPT1A, UST, IL5RA, SIRPB1, ECEL1, DOLPP1, NCF2, KCNB2, DEGS1, IFNAR1, TNKS, ACVR1B, SSTR1, ZDHHC9, ADGRG4, TM4SF5, SLC25A3, KPNB1, PKP2,
WFS1, NOXO1, TPBG, NDST2, SLMAP, NECTIN2, CD160, CD163, MUC1, ADRB2, HOMER1, DPAGT1, HCRTR1, NCMAP, CD200, NUP50, NUP54, HTR5A, CD276, CD1B, CD1C, MC4R, BTN1A1, CD19, BSND,
KLRK1, SCN2A, LMAN1, LMAN2, ADGRE5, ADGRE1, ADGRE3, ADGRE2, RXFP3, ROBO1, TRO, SLC26A2, SLC26A4, GPR52, BNIP1, NPR1, JAG2, CHRNG, CHRND, CHRNE, CDH1, JTB, TREM2, MERTK, SLC5A1,
SLC5A2, SLC5A6, SLC6A3, SLC6A2, SLC6A1, SLC6A7, SLC6A6, SLC6A5, SLC6A4, SLC6A9, SLC6A8, LAX1, HTR6, HTR7, RAE1, KDELR2, KDELR1, ST14, TNFRSF13B, ATP6V1A, IL11RA, SELPLG, LILRA6, KIRREL3, CD99,
CD96, CD93, KLRC1, KLRC2, CD6, ADCYAP1R1, ABCC8, ABCC9, ABCC5, ABCC2, ABCC3, RYR1, RYR3, GOLGA7, ENPP2, ENPP3, ENPP1, CCKAR, TIMM23, SLC33A1, LAPTM5, HRH2, HRH3, HRH1, TMPRSS11D,
TMPRSS11E, EDA, GPR75, GGCX, FLT3, GJA4, GJA5, GJA8, SLCO1B3, TIMM17B, TIMM17A, PIGR, NTRK3, GPR3, CMKLR2, GPR6, GPR4, PRLHR, AKAP6, AKAP9, LTC4S, SORT1, TAS2R4, TAS2R5, TAS2R3,
BAX, NEO1, P2RY2, P2RY1, P2RY6, P2RY4, ADGRE4P, MEP1A, MEP1B, ADAM30, SCARA5, FFAR2, FFAR3, ERBB3, FPR1, FPR2, FPR3, TAS2R30, TMEM59L, IZUMO1, IL12RB1, IL12RB2, SECTM1, GABRB2, PCDHA2,
PCDHA3, PCDHA1, PCDHA7, PCDHA4, PCDHA5, PCDHA8, MTNR1B, MTNR1A, PEX2, SLC16A5, PTPRS, PTPRG, PTPRF, PTPRD, PTPRC, PTPRB, PTPRA, PTPRN, PTPRJ, PTPRH, KCNC4, CACNA1G, PCDHB12, PCDHB15, SLC25A15,
SLC25A14, SLC25A11, CLDN1, CLDN3
